Organism: Homo sapiens
Source: ChEA3 tissue library, skin
Content: genes co-expressed with the factor in samples of this tissue

Co-expressed genes (300):
RP11-42O15.2, POLB, RP11-585K6.2, RPL38P3, RP11-742D12.1, RP11-108K3.5, CTD-2272G21.2, AKIRIN1, RPL32P28, RPL12P26, AC096649.1, RP11-302F12.1, AGGF1P3, KRT18P21, SLC35A2, LTAP1, GPHRA, GRHPR, RAC1P5, KRT18P38, RP11-159H10.1, PPIAP15, RPL36AP13, RPL23AP91, RP11-553E24.1,
NT5DC2, RP11-311D14.1, RP11-599B13.6, RPL36AP21, H3C9P, RPL7AP3, CHMP2A, CRADD, RP11-466F5.3, IST1, RPS18P1, CTB-47B11.1, PHOX2A, AC009120.8, GATC, RPS20P4, PDCD5, HSPD1P5, PCDHB19P, PDCD5P2, GAPDHP32, RPS10P5, RPL7P60, GS1-21A4.2, MRPS10P1,
RP11-306I1.1, DDX6P2, RP5-1097F14.1, RPL22P11, RPL32P33, PPID, CTD-2021K4.1, AC092570.3, AL022237.3, RP11-114H23.3, DUSP22, SPACA7, RPS17P2, RPL7AP30, AC093142.2, PTMAP3, COX7A2, RP11-568J23.1, RP5-828K20.1, RP11-200A13.2, RP11-165H4.2, RP11-289K10.1, AC004461.4, GADD45GIP1, PFDN2,
FFAR1, TMEM54, RP11-674E16.1, RP11-85L21.5, KRT18P26, AC073072.7, XXBAC-BPGBPG24O18.1, RP11-451H23.1, RP11-574K11.27, CLIC1P1, SLC17A8, RP3-455J7.3, RP11-543B16.1, ZMYM4, RP4-583P15.14, RP11-564A8.4, RPL7AP34, GALNT4, GAPDHP23, BOLA3P1, RP11-175I17.6, RP11-365O16.1, RPL21P107, RP11-328L11.1, AC006539.2,
RPL21P123, HMGN1P10, SC22CB-1E7.1, SRA1, EML5, GAPDHP25, RP11-275I14.2, MYL12AP1, RBMX2, ZNF839, CSRNP2, RP11-713H12.2, LYPD6, RPS27AP2, RP11-435F17.1, RP11-83J16.1, GATB, GAPDHP67, AC079250.1, RP11-558O12.1, RP11-244J10.1, RP11-321A17.3, RP11-356M20.2, ISY1, TUBBP6,
AC013267.1, CCNH, RP11-392A14.9, LAMTOR4, CDC26, RPS13P2, RPS24P18, HBS1L, RP11-21C4.4, RNF181, SELENOK, RP11-445N18.3, RPSAP74, RP11-677M14.5, PSMD4, RP11-255I10.1, RPL12P33, RPS26P13, HMGN2P17, PPIL1, ARL2BP, KDM5D, AC008753.3, RPL6P25, RP4-575N6.2,
GAPDHP46, FAR2P3, RP11-667M19.1, RITA1, CHMP7, ZNF93, CWC22, TPT1P6, RBM8A, CLVS1, RPL21P23, RP11-344H11.5, PDE4DIPP4, RP1-95L4.3, METAP1, RP5-994D16.12, YWHABP2, ITGB1BP1, RP11-447H19.1, SAP25, RP11-242C24.2, NPB, RSL24D1, PTMAP8, GALNTL5,
RP11-314A20.1, MTCP1, NCBP2AS2, PYROXD1, AC111155.1, GDI2P2, MZT1P2, AHSA1, DPM3, WDR1, TNFSF13, RP11-290O12.1, COPS9, FAM91A3P, GAPDHP21, RP11-74C1.2, RP11-134G8.6, RP11-511B7.1, RP11-685B14.1, RPS3AP2, AC243756.1, HMGN2, RP11-436H11.1, CYCSP52, RPL8P2,
RPS18P12, GAPDHP40, AC025750.5, AC092651.1, HGH1, SLC2A11, AKR1C6P, DIS3L, SNRPFP1, ANTKMT, HSP90AA5P, RP11-310N16.1, RPL7P16, ZNF878, CIB1, ANKRA2, FAM161B, UQCC5, FRMD1, CTC-512J14.7, CTD-2179L22.1, ACTBP7, EME1, RHOJ, RP3-435K13.1,
TUBBP2, TRAPPC11, MRPL18, RNF8, NDUFS5, MIS18BP1, AMD1P3, RP11-374M1.9, CTD-2006C1.10, CTD-2218G20.1, GGPS1, GTF3C6, RPL13AP7, HSP90AA4P, MYL6P4, PPTC7, RP11-730A19.5, PMS1, SIMC1, TCL1B, TSLIG2, ZSCAN29, RP11-346M5.1, AGGF1, ANKRD29,
CPB1, GAPDHP61, NUP155, SF3A3, RP11-613H2.3, RP11-75A9.1, ZNF22, GUSBP10, AK6, EIF4A2P5, AIRIM, CTC-484M2.1, RP11-391L3.5, RP11-576C12.1, DHX57, SLC25A28, TPT1P9, NUDT11, DHRS4L1, POU1F1, RPE, AC009500.2, GAPDHP68, SEC61G, TMEM167AP1,
MRPS33, NR5A1, CELA3B, RP11-378G13.2, MORN4, RP3-370M22.8, ZNF593, UMPS, RFC1, RP11-686D22.3, RPS16P8, EIF2B3, DGKG, CFAP141, RPL7L1P10, LSM1, RPL23AP34, CTD-2061E19.1, DYNLT4, AC008171.1, SUCLG2, BRIX1, GRPEL1, RP1-272E8.1, GLRX3

Transcription factor: ZNF143 (zinc finger protein 143)
